Organism: Homo sapiens
Source: SMPDB, Enrichment Map gene sets

Genes (47):
FXYD2, KCNE2, ATP1A3, ATP1B1, CACNA1C, KCNJ2, ATP1A2, CHRM2, DLG1, KCNK1, ADRB1, ATP1B3, TPM2, KCNJ8, PRKACA, PRKAR1A, KCNA5, SNTB1, CACNB1, KCNJ3, ATP1B2, ATP1A1, SNTA1, KCND3, KCNIP2,
KCNJ4, ABCC8, KCNJ5, SCN5A, HCN4, KCNE1, ATP2A2, ALG10B, CACNA2D2, PLN, CACNA1G, ABCC9, ATP1A4, ATP1B4, TPM1, RYR2, KCNJ11, KCNH2, SNTB2, KCNQ1, SLC8A1, CACNA1H

Pathway: Verapamil Action Pathway
Identifier: SMP0000375
